# MP_ABNORMAL_AUDITORY_BRAINSTEM_RESPONSE_WAVEFORM_SHAPE

Organism: Mus musculus
Source: MSigDB 2026.2.Mm, Mammalian Phenotype Ontology

any anomaly in the characteristic pattern of electrical activity recording of a series of vertex positive waves generated by neurons in the ascending auditory system, that can be recorded from scalp electrograms by using computer-averaged responses to short tone bursts

Members (46):
- Dmd (dystrophin, muscular dystrophy)
- Tmem43 (transmembrane protein 43)
- Lrig2 (leucine-rich repeats and immunoglobulin-like domains 2)
- Slc1a3 (solute carrier family 1 (glial high affinity glutamate transporter), member 3)
- Col11a1 (collagen, type XI, alpha 1)
- Nipbl (NIPBL cohesin loading factor)
- Gjc3 (gap junction protein, gamma 3)
- Ntng2 (netrin G2)
- Sod1 (superoxide dismutase 1, soluble)
- Slc4a7 (solute carrier family 4, sodium bicarbonate cotransporter, member 7)
- Csf1 (colony stimulating factor 1 (macrophage))
- Aspa (aspartoacylase)
- Abhd12 (abhydrolase domain containing 12)
- Lrrc4 (leucine rich repeat containing 4)
- Pou4f3 (POU domain, class 4, transcription factor 3)
- Gabrb3 (GABRB3, gamma-aminobutyric acid type A receptor subunit beta 3)
- Cldn11 (claudin 11)
- Atp2b2 (ATPase, Ca++ transporting, plasma membrane 2)
- Gabrb2 (gamma-aminobutyric acid type A receptor subunit beta 2)
- Osbpl2 (oxysterol binding protein-like 2)
- Sptbn4 (spectrin beta, non-erythrocytic 4)
- Wbp2 (WW domain binding protein 2)
- Cabp2 (calcium binding protein 2)
- Casp3 (caspase 3)
- Dnm1 (dynamin 1)
- Pknox2 (Pbx/knotted 1 homeobox 2)
- Scn8a (sodium channel, voltage-gated, type VIII, alpha)
- Igf1 (insulin-like growth factor 1)
- Sptbn5 (spectrin beta, non-erythrocytic 5)
- Esrrg (estrogen-related receptor gamma)
- Clrn1 (clarin 1)
- Cplx1 (complexin 1)
- Slc7a8 (solute carrier family 7 (cationic amino acid transporter, y+ system), member 8)
- Large1 (LARGE xylosyl- and glucuronyltransferase 1)
- Aqp4 (aquaporin 4)
- Hpn (hepsin)
- Mbp (myelin basic protein)
- Plscr5 (phospholipid scramblase family, member 5)
- Spry2 (sprouty RTK signaling antagonist 2)
- Gabra5 (gamma-aminobutyric acid type A receptor subunit alpha 5)
- Ppip5k2 (diphosphoinositol pentakisphosphate kinase 2)
- Tmtc4 (transmembrane and tetratricopeptide repeat containing 4)
- Lrig1 (leucine-rich repeats and immunoglobulin-like domains 1)
- Pjvk (pejvakin)
- Kcnk15 (potassium channel, subfamily K, member 15)
- Fbxo2 (F-box protein 2)

Exact source: MP:0011966
